Organism: Homo sapiens
Source: Enrichr library BioPlex 2017
Set type: proteins that physically interact with the named protein or belong to its complex
Resource: http://bioplex.hms.harvard.edu/

Genes (12):
DPAGT1 FANCE FUCA2 GDI1 P2RX1 RAB2B RABGEF1 RUSF1 SLC22A16 VAC14 VIPR2 VSIG2

Set: RAB21
